Organism: Mus musculus (genes given as human orthologs)
Source: Harmonizome dataset Allen Brain Atlas Adult Mouse Brain Tissue Gene Expression Profiles
Set type: tissue
Association: gene-tissue associations by differential expression of gene across tissues
Measurement: gene expression by in situ hybridization

High expression (857):
SSBP1, APOL2, FMO3, MRPL52, MS4A5, IL13RA2, GLS2, MOB2, SENP5, FGF16, ZNF367, C1R, RADX, CRYGN, RNF34, RRAGB, FUT9, POM121L2, WTAP, TXNDC16, RUVBL2, CAPRIN1, MARK1, TIMM10, WARS1,
GGA3, MRPL34, PPA1, SPATA21, SIGLEC8, TIMM8A, ZDHHC3, ADPRH, TMEM102, LRRC26, INSR, GMPPB, CDX4, CHPF, SFTPC, SMIM19, USP20, RNF223, NSD1, ITGAX, MPC2, ALKBH6, TMEM126B, SLC37A4, PLPP5,
ENO3, NDUFAB1, SMCO2, ZDHHC1, FGD1, SMAD6, OSBPL7, RPP30, LRRC3C, PLP1, SS18L2, RMP64, MYO6, ACTA1, NAP1L4, TRADD, PCYOX1L, HAS3, ZNF449, SEC14L4, ZSCAN22, ZCCHC2, BTBD2, OGDHL, CCDC126,
RASSF4, UBR1, TTK, DACH2, ELMOD2, RP1, MPC1, RWDD1, SIAE, BCHE, BABAM1, LYPLA1, ESRRG, RGP1, DMGDH, ZIK1, FITM2, MUTYH, SIX6, EPHB2, KNOP1, PDE12, KATNIP, TRNP1, RNF113A,
N4BP3, C1QBP, COG6, KIFC3, ARHGAP9, MRPL3, HIBCH, COQ10A, DENR, TTC39B, ARHGAP15, KCNJ11, HPD, TRIM72, ATP23, NAALADL1, BLOC1S5, POLRMT, CDS1, ASB10, TDP2, MRPL54, MRPL20, OSTF1, SALL4,
ALG1, MRPL22, DIAPH1, SLC25A25, SCO1, CPEB3, PTRHD1, STK31, NIF3L1, GORAB, ASAH2, MON1A, VGLL1, CABLES2, PRMT9, QTRT2, MVB12B, NDUFB2, CDR2L, KLK14, NDUFB6, LDAH, GPR107, PIGO, FES,
MRM3, EDEM3, TXNRD1, KCNRG, LRPPRC, MRPL47, TIMM9, DDX52, INO80D, CD70, C9orf72, UFSP2, MUC5B, HSPBAP1, LPCAT2, SLC30A9, WWP1, SYMPK, ERAL1, GANC, ITGA2, EIF3J, EEF1AKMT2, ACSS2, TM2D1,
DMP1, XK, PARP2, CSTF1, CCDC85B, USP8, RRN3, MEP1B, ABCA5, ACYP2, CAT, SEC31A, HCCS, RIOX1, POLH, CNOT11, LYSMD1, TDRP, ADAMTS3, ENPEP, DRC2, IDH3B, TMEM86B, HECTD1, KBTBD3,
SLC10A3, CDV3, PRIMPOL, FGF18, C3orf62, ING3, EXOC3L1, GPR183, CAD, NDUFA5, NSRP1, PITRM1, LOC101928991, PRMT3, TREX2, KRT73, WWOX, ORC1, RLIM, BCL2, CFAP107, LIMK2, ATP6V1H, SYT3, SLC29A2,
BRI3, PJVK, ZNF146, RECQL, MRS2, OSM, SACM1L, PIGG, RABGEF1, FAM228A, PIP4K2A, CCDC191, WDR81, TCHP, UBE2R2, SCN4A, UFD1, ELOVL5, KLHL6, ITGA9, NABP1, SLC9D1, RPF1, FCHSD2, SLIRP,
TMEM184C, UGGT1, PDRG1, MPHOSPH9, LAMTOR2, RDH14, ARL14EP, DDX21, TNFAIP3, ACAD11, COPRS, CDK8, NOP14, TMEM185A, GABPB1, JAKMIP2, CKLF, PPIG, RMC1, SP7, MVB12A, CFAP70, PALS1, PNPT1, WDR59,
BCAS1, SHROOM4, FBXO40, ABHD17A, FBXO5, MBNL1, CEP43, TIMM21, ZNF444, WNK1, NT5C3B, DCUN1D4, TLK2, LRBA, ADIPOR1, NXPE3, GMPR, DDX10, PFKFB3, ANKRD9, HAT1, TNK2, MFAP3L, SAR1B, PSMD6,
GIP, NUAK2, RBAK, ARMCX2, ATP6V1G3, DEXI, REL, DLST, TSPAN12, AGTR2, PHKG2, SLC16A1, MOGS, SEC23IP, STAM, ITPR2, PDHB, ATP5PO, ZNF354B, SMAD7, KLHL40, TSC22D3, UPK3BL1, NIPA1, GRSF1,
MRE11, NINJ1, CCDC42, MAP7D2, TRMU, FSD1, SMIM1, MSANTD3, WDR7, ASXL1, IFNB1, ANKRD34B, SLC28A1, ACO2, ACAD9, GTPBP3, SPR, EXOC2, ACOT13, SLC25A33, IL40, NARS1, METAP1, RPGRIP1L, KLF14,
NT5C1A, WDTC1, ZNF398, CEP152, LIPF, ZFAND2A, OR13G1, SLC60A2, APOBEC2, NME1, CHCHD7, PLAA, SLC36A1, PARD6A, LOC390937, LPIN3, HTRA2, COX5A, FBXO33, G6PC3, SELE, CFL2, PPP2R2A, VPS41, CENPL,
ANO10, DDX49, CCDC102A, DCAF15, NCF1, TSEN54, DAB2, GNE, PROSER1, SPDYA, LENG1, ZCRB1, IP6K3, CDKN3, DIPK1B, TTC23, MAGEA11, SPARCL1, CASP14, ARL6IP6, OCEL1, PEX16, DNPEP, VWA8, UQCR10,
GLIS2, MECR, RPAIN, OR10W1, RFT1, DNAJB14, COX6B1, KIF2B, CCDC110, ARHGEF18, NIPAL1, POLR1F, SKIC2, GEMIN8, GAL3ST1, TEX26, GPR137, NKIRAS1, TAF6L, THEM6, MAP3K13, LARP4, NR1H2, CTSW, GAS6,
ARL14EPL, SLC7A6, SELENOI, BICD2, ACHE, RSL1D1, KYAT3, CXCR3, NDUFA3, VSX1, HADHB, ABCA2, CKB, TRAPPC8, GCDH, PGP, WDFY2, ATP1B1, RAB32, NDUFA10, CKAP5, KERA, LRRC61, HELQ, CIDEC,
KCNJ1, DPYSL3, CYP2U1, SNX27, ALG14, GADD45GIP1, SCRN2, COMMD9, MFN2, ABCB9, EIF1AX, HAS1, CNNM2, RASSF5, AHCYL1, FNDC5, GMNN, CCDC186, PARG, TSEN15, TMEM87A, ADPRM, APLN, SDHD, GTPBP8,
EIF5A2, PLEKHM2, BAP1, HADHA, MRPS10, KHK, HPS3, CEP295, DDX59, ECHS1, MRPL46, CIAPIN1, SKP1, SNX14, ATP5F1C, PDCD2, CERS1, PC, NAA50, PTRH1, SVIP, NOD1, VAMP8, BCAT1, IDI1,
AZGP1, PRRT3, WDR35, SLC35B4, BCL2L14, AK8, GLRX, GBF1, EIF1B, EIF2AK1, EPC2, AGAP1, HCFC1R1, PPL, MIPOL1, PSMC1, SHISAL2B, IVD, LAMTOR3, NAXE, AOC2, KRT222, HDHD3, LYPLA2, IARS2,
FKBP2, RNMT, CAPRIN2, LRRC8C, THNSL1, NCOA7, C6orf47, ACP1, SIAH2, SLC44A1, NDUFAF7, LGMN, NOXRED1, GPR157, CTBS, MRPS2, S100A13, CERK, NSD2, COQ5, MEGF11, RASSF6, ACTL7A, NUFIP2, S100A14,
PRDX5, ARMC3, ARHGEF11, TBC1D2B, TMEM147, LSM3, GOLIM4, DIPK1A, IL7, OTC, UBE4A, LIG3, C16orf54, DYNLT3, ETHE1, ETFRF1, MRPS18A, LRRFIP1, PSTK, PLCL1, KDM6B, SLC9A7, TTC33, CCDC174, DGAT1,
PHIP, UFM1, AKR1E2, KCNG4, NDUFB3, TMEM80, FBXO7, GIMAP1-GIMAP5, ZCCHC4, AGPS, PSMD5, RGS13, GXYLT1, IKBKG, ESRP2, FAABTP, WDR75, MAP1A, C8orf58, APOO, DIO1, TRIM16, CLIC3, CAPZA1, CYB5R1,
CCR9, FANCI, CCDC198, PPP3CC, AKAP12, BLVRA, SCAMP1, SLC25A39, GSKIP, H1-6, HAPLN4, TRAK1, TTC9C, H1-3, MMP2, LRR1, NFKBID, C9orf50, CEP290, SIK3, SEL1L, TFF3, KLF12, RPA2, NICN1,
AEN, AKAP14, GGCT, GZMH, STAR, COL14A1, LYRM1, NAALADL2, FOXF1, IRAG2, GLRA4, SDF2, TRMT2B, SERF2, AHCYL2, KIF3A, DQX1, ISCU, TMPRSS5, CWF19L2, BPHL, H1-2, SAP30L, MRPL13, POFUT2,
SAMD10, SURF2, ATP5MF, MCF2, TASL, FSIP1, CPD, NOTUM, SCRT2, GPSM1, BCKDHB, KCNJ10, SCN8A, SAMM50, UGT8, ST13, FTH1, B9D1, VPS33B, CXXC4, CCR4, OGDH, GPR18, TGM1, CDKL1,
STARD9, MRPL10, TMEM14A, SPP1, CPA2, CSNK1G2, TCF23, OSBP, PWWP2B, FYTTD1, HHATL, SDSL, PCYT1A, OPA3, CHCHD10, LRRC75B, VGLL4, VSIG10, RAB3GAP1, CLMB, SEC23A, FERMT3, EXTL2, PLD1, RTKN2,
ATP5MJ, EPM2A, CCSER2, SUN2, STPG3, DIP2A, MYLK4, LRRC47, ATF1, DTNBP1, TIGAR, CCDC68, FBXW10, ACSM4, SRXN1, HCN2, CLTB, FHDC1, METTL4, BLTP3A, ODF1, GSDMD, GPAT4, KCTD8, C1QTNF12,
ZFP30, OSGEPL1, C1orf159, BDP1, THSD7A, IMPA1, SLC2A8, TNKS, UBL3, TSFM, B3GALT5, MUCL3, C5orf63, SAXO6, STX8, LRRC43, EBAG9, PIDD1, TMEM135, ITGB1BP2, GDPD1, DOCK9, AARS1, FGF1, GGPS1,
SPRR3, C2orf69, TREML2, MARF1, NUCB1, STK24, COQ6, MED20, QTGAL, TFIP11, GHITM, TCAIM, NFATC2, PANX2, IFNGR1, ARB2A, AMER1, NIPA2, GPATCH11, TAMM41, PACSIN2, TMEM41B, ECI2, TP53BP2, FASTKD2,
CACNG7, RIC3, TTLL7, LOC101928220, RAD23A, ARL4C, DLAT, NRG3, MYCT1, ZGRF1, TRAPPC4, IDH3G, POLR2J, KCNK6, GPR68, RWDD4, NLRC3, GPCPD1, TEDC1, ARHGAP35, GTF2B, USP5, DLX4, SLBP, DIS3,
SPIRE2, NIPBL, MFAP1, CHRNG, MRPL16, TBC1D31, GUCD1, PI4K2B, SGSM3, MTERF3, C5orf15, XKR6, RIMKLA, ACKR4, LRP3, AKAP10, MRPL51, G0S2, IRGQ, HTRA4, TCAF2, SCGB3A1, PTH, KIAA0040, CMC1,
TMEM106A, USP33, MMEL1, DPCD, C1orf216, ATP5MG, ATP6V1G1, PTPRCAP, ATP8A2, POLR3A, BZW2, IGSF10, CYREN, HMGXB4, STEAP2, CROT, TMEM221, MSH2, LRRC49, SLC25A12, DDX47, ABRAXAS2, PRKAG1, SLC7A2, SSUH2,
SLC35G1, CCDC121, ADAMTS7, WDFY4, RNF146, RO60, TTBK2

Low expression (594):
LHFPL2, PCDHGA12, MYOD1, KCNG3, FOS, GFPT2, MARVELD1, OR2T8, IL13RA1, MCM3, MANSC1, PSMB8, FOXD1, ARPP21, ULBP1, PLIN2, COL25A1, PARD6B, UNK, TRPS1, CHRM4, NCOR1, FBXL6, BSPRY, PNLIPRP2,
VSIR, C3AR1, COMMD3-BMI1, PDGFRA, SLTM, TRPV1, HYAL1, OSBPL3, DNMT3L, LRRC40, PDE4B, IL34, KDM6A, RAMP1, GABRB1, IYD, CLYBL, PRKAR2B, RAG1, CIMAP1A, SSH2, CPNE5, CRIP1, PCDH18, SBF2,
RTN4RL1, ADAM10, TRIB3, C1QTNF9B, CALHM5, RNF183, RIMS3, JPH4, MIMS2, C1QC, KLK12, PSME1, PYGM, SERPINB13, CST11, CXCL13, ARHGEF7, DAGLA, SEC63, CD300E, GRIK5, B3GALT2, ADCY6, KRT81, SH3BP2,
TGFB1I1, FCER2, PDLIM5, ZNF786, NOS3, TOP2A, RELL1, TTLL3, POF1B, CDH11, LSM6, ASIC3, TMEM144, CLDN8, SLC6A6, ENOX1, IL10RB, DCAF7, PEX12, HOOK1, TSPAN10, ARF3, ETS2, CNOT3, NR4A1,
FOXF2, ZFPM2, MPZL1, FBXL19, ARSB, MEIS3, TOP2B, AUTS2, CNGA4, PGM2, TSSK2, NXPH2, RTCB, PER1, TMEM248, ANKS4B, SPNS3, TMEM91, LHX9, REG3G, PNRC2, BNIP2, RASSF1, RGL3, SH3BP5,
RFX1, ARR3, KLF4, RTL4, LCN2, SLCO2A1, VAMP2, C1D, CCR6, CRACDL, FJX1, CYP21A2, GPR26, THAP1, SLC25A35, FCGR1A, PLAC1, MFSD2B, TNRC6B, ARHGEF25, DDX5, CD86, AGAP2, SLC14A2, CSF3R,
MAS1, FLRT3, CD3D, RBM14, MYOZ1, NPY, CHST14, PCDHA11, ARL4A, KCNB1, FAH, CCDC15, PPM1D, GASK1B, PRR9, ADAM12, EIF4ENIF1, RELN, GPRIN1, TENM4, DISP3, IL17B, CYP2C9, PRG2, ZEB2,
PCDHA9, OR51D1, SGIP1, MFSD2A, GNG12, TFAP2D, TRPC7, PCDHGA10, CLDN6, TM7SF3, FOXJ2, RFLNB, GARNL3, SLC35A1, NUPR1, CLMN, LRRC10, MPZL2, SEBOX, OCIAD2, GABPB2, CYP26A1, PKN2, PSAPL1, FBXL16,
EPCAM, SETBP1, MMP17, ALG3, ZMYM3, CCND1, ACKR2, IGFBP3, PSD3, CRTC2, DAB1, CHMP4C, MDK, CRYZL1, CYRIA, CCSER1, FCSK, ITGA11, PLK5, RAD51AP1, RNF2, LRATD1, IGSF8, ASIC2, AMER3,
UNG, SMTNL2, CRY2, TIPE3, ZNF354A, POU5F2, CXCL14, PRR14, SAR1A, SLC36A2, PLEK2, BPIFB4, RORB, TLE3, ADAMTS9, ACTL7B, SH3RF3, RIMS2, CXADR, ZNF275, SEL1L3, SOX2, PCDHGA1, CDH15, VANGL2,
ARX, PCDHA10, NCK2, CRABP2, DMBT1, SOX4, FZD2, PDE3B, C19orf44, PHETA2, FBLN2, LIPG, CASD1, SNRNP70, RXRG, RBFOX1, ARHGAP17, NME3, CRNKL1, KCNU1, SHH, F2RL2, CCL24, VPS33A, ADORA3,
CPSF7, CYP1A1, AP5M1, CADPS2, OR4K2, DHX33, LLGL2, ZBTB2, DOT1L, TRAF3IP2, IGFBP5, GPR17, SURF6, SLC6A7, BOLL, BDNF, FKBP10, DNAL4, RBM39, LGR6, EFNA5, VPS28, SLC9A5, TTC14, BRINP1,
LHX2, RXFP3, MUSTN1, EFNA1, HTR1A, GLCE, TMEM109, RHBDF1, NEGR1, SPMAP2L, DGKG, WIPF1, ARID1B, ID2, TNFSF13, EFHB, GPR153, TMEM97, FANCL, GATA2, NAV2, GAP43, NEMP1, CACNA1E, MRTFB,
GHRHR, PROC, GAS2L3, TNFAIP2, PCSK1, SPINDOC, SCN3B, CAPN10, GSTO2, LAMA4, SERPINA11, PRDM9, MYCBPAP, NTF3, GRIK1, POLR3H, HPX, TPH2, AP3M2, KDM4B, GPM6A, EDDM3B, ETV5, NR3C1, SLC39A1,
TXNDC11, COMMD10, RNASE13, TRAT1, PIM1, CHRM1, MTHFR, ARPC1B, ZNRF1, CCN3, CHD2, AMZ1, SLX9, CLNK, HOXA4, RNFT2, CD37, CALCRL, RAPGEFL1, FBLIM1, RBM4B, SERPINB12, AP3B1, TMEM240, MYD88,
SNX33, PTCRA, SYNPO, CAMK2A, CLEC1B, FBXL3, SP4, GABRD, BMF, P3H1, ASTN1, PPRC1, LTK, PAMR1, ANPEP, IGFBPL1, VPREB3, LRTM1, SYT10, ZDHHC18, PRRC2B, KCNQ5, TBC1D16, ZNF778, CDK5R1,
TRPM1, ZIC2, WDHD1, RASL11A, RCAN1, DPAGT1, CELSR3, TRIQK, PRRT4, FAT4, ARNT, DPF1, FYN, AIPL1, SPATA2, VSIG10L, SUSD5, SMPD4, DLGAP1, BNC1, GRIA1, GLIPR1L2, SIRPA, MALT1, MARCKSL1,
FAAP100, OR6A2, SEMA4D, XPO1, CALB1, E2F3, HSPA12B, RGMA, CCL5, KLHL5, CCL2, H2AC15, SYT1, MMS19, RFX3, PPIC, SLC12A7, VAV1, LIX1, CNTN3, DAPK2, PFN4, CRIM1, CELF5, EVA1C,
EFHD1, DNASE1, SLC49A4, GRM7, GOLPH3L, MTPN, CCSAP, PDE1A, ACSF3, BARHL2, PDLIM7, STK32B, LIF, DNTT, CDKL5, COL22A1, PCDHA3, COL9A2, ZNF667, DYRK1B, AADAC, MRNIP, STMN1, ACAP3, MUC15,
SP3, MARCHF3, NLGN3, CHAC1, OCLN, DPH6, NAT8B, KANK1, CUTC, NKTR, OR2T1, OSGEP, CD79A, NCOA5, PCGF1, PGAP1, TLR9, TXLNB, BCL3, OR52I2, MMP21, ZC3H6, GPR146, PDX1, TGM4,
HOXA10, LRRC3B, CYB5B, SELENON, GJB2, RNF169, LCTL, ZPR1, BPIFB3, FASLG, MED1, SLC8A1, FZD3, TWF2, TGFB1, GTF3C5, ZC3H10, OAF, EIF4EBP1, C1orf21, HUS1, GNAT2, PTH1R, MCFD2, CISH,
GABRA4, CREB5, FGF2, ARHGEF16, RAB8B, PRF1, DHFR, EXD2, FRAS1, PDE5A, BEX4, ZCCHC9, POGLUT2, UGT3A1, HSF5, PDE9A, PELI1, KYNU, CLIP2, TMEM119, LPAR5, CD5L, SYT9, UCMA, MGAT1,
TOB1, RIN1, PES1, GPRC5C, REC114, PNISR, SNX24, SCN2B, BCL11A, TRHDE, HLF, DICER1, CRTC3, SERGEF, MACROH2A1, DGKD, PCDHA5, CCDC106, MYL1, CPNE7, CCDC28B, KCNV2, PPP1R18, LUC7L2, RASSF7,
GOLGA7B, CCN5, EFNA2, SDR16C5, PTBP1, RDH10, TCF7L2, FGG, SRSF2, IGSF1, P2RY12, HNF4A, ATXN1, PCDHGA11, VPS11, ZNF488, PARD3, NRP1, TRIM55

Set: Lateral vestibular nucleus
The one of the four vestibular nuclei on each side of the medulla oblongata that is situated on the inner side of the inferior cerebellar peduncle beneath the floor of the fourth ventricle and that sends fibers down the same side of the spinal cord through the vestibulospinal tract. (BRENDA Tissue and Enzyme Source Ontology, BTO_0004370)
